ZNF26 (zinc finger protein 26)
Homo sapiens, ChEA3 tissue library, heart

Content: genes co-expressed with the factor in samples of this tissue

Co-expressed genes (300):
ASB3, TMEM212, KLRD1, SAG, NPFFR1, ZNF562, HELB, HNRNPA1P54, AGO3, PDE6A, SMG1P3, AL023806.1, RP11-536C10.3, STK3, ZNF483, KIR3DX1, CCDC122, TMEM213, RP11-169L17.3, REV3L, TCEANC2, LRRC57, ZBTB25, CA5A, ZC3H11D,
SPATA6L, OR7D2, SLC60A2, TNRC6B, CNKSR3, ZNF37BP, ZBTB8B, C6orf163, PHC3, MTRFR, CYB5R5, FAM221A, TBC1D8B, MTO1, ARL17B, MPV17L, CCDC30, MBD5, MYO9A, CLN5, SHISA9, KYNU, HTN3, ZNF333, GLIPR1L2,
USP8, MRPS17P1, ZSCAN30, HERC1, ZNF527, GYG2P1, LRRTM2, C4BPB, POU5F2, KMT2C, CTCFL, ZNF788P, PCDHA4, SMG1P1, AKR1B15, ZNF793, ATAD2B, ASH1L, ZNF546, EFCAB6, ZNF726, RP11-454F8.2, CYP4F8, AP005901.1, ZNF445,
SENP7, AC073333.1, TRMT10B, WDFY3, N4BP2L2, CFAP54, BIRC6, HINFP, LINC02898, GK5, CEP350, APOL4, RP11-9J18.1, C15orf40, LY9, MLANA, ZNF141, SMG1P5, CDKL5, ZNF674, BDP1, MDM4, AL136097.1, AL365202.1, FAM227A,
GPR82, RP11-455G16.1, INO80D, ZNF430, GDAP2, YWHAQP5, ZNF431, ERVW-1, ZNF81, SMAD2, RP11-47I22.4, SYNE2, KCNG4, SLC52A1, VPS13B, MYCBP2, SMG1, ARFGEF1, FCRL2, ZNF283, EPPIN, C8orf34, RP11-648O15.1, CCDC144BP, SIDT1,
ZNF268, RP11-44F14.1, CEP43, ZNF426, UBN2, MKLN1, OPHN1, RAB11FIP1P1, CRX, RALGAPA2, ANKRD36C, KIF6, ZNF44, SCAF8, OPRD1, ZNF407, ZBED6, BCL2L14, HOOK3, RPL12P20, RUFY3, NKTR, ZNF37A, RALGAPA1P1, ITK,
AC009967.3, KMT2E, ALPK1, SPG11, ZNF568, ZNF91, ZNF493, LATS1, RALGAPA1, RP4-701O16.5, ZNF595, SLC3A1, ADGRD2, SZT2, SETX, TUT4, PDE12, C2orf81, ZNF99, RP11-709A23.2, ZNF429, CENPC, PCDHGB8P, BLTP1, UTRN,
RP5-1198O20.5, CIMIP5, SLC16A10, ERCC6L2, GPALPP1, IYD, RPS20P22, ZKSCAN3, RP11-44D5.1, TMEM192, PCDH9, CDKAL1, AKAP9, ANKRD36, IL12RB1, KANSL1, RAPGEF6, ICE2, TBC1D32, CHD2, RP11-362F19.2, ZNF250, CCL22, TRPM7, IZUMO1,
PUS7L, HECTD1, FCAR, NPIPB4, MLH3, USF3, INVS, AC007256.5, NCMAP, PPP5D1P, POLK, OTULIN, TMEM154, C8orf44, TRABD2A, RP1-76C18.1, TMEM105, RP11-333E13.4, COBLL1, ADAM32, CEP112, AC010287.1, MYORG, CLNK, KAT6B,
PTPRG, RP11-767N6.2, ZNF829, ZNF587, SLC25A16, PPP1R9A, LNPEP, NOPCHAP1, ZBTB8A, NBEAL1, MOGAT3, VENTXP4, TMEM33, CHD9, SPIB, ZDHHC15, KIAA2012, SHC4, ZNF721, ZNF791, STK33, BMP2KL, ZNF780B, RORA, MESTP1,
GSTO2, RAPGEF2, INTU, DLEU1, IDO2, PCDHB13, ZNF549, RP11-77H9.1, SSTR2, PCDHGA9, ZNF619, DOCK8-AS1, ZNF451, GIGYF2, AC073065.3, AL049794.1, CFAP107, SLFN12L, RP11-58E21.1, ZNF585B, CCDC144CP, TAS2R4, MEFV, EFHC1, PLCB1,
WDR17, MAP3K2, RP11-687F6.4, XKR9, KRABD5, FGD4, ZPR1, ZBTB20, RICTOR, SFI1, LPP, SPATA6, RP11-631M6.3, CHD6, ZNF782, KLF8, SHOC1, ZNF519, ZNF470, GPATCH2L, PCDHGA6, PROM2, RBMS3, TTC21B, ZNF776
